GO term: hydrogen sulfide biosynthetic process
Species: Caenorhabditis elegans
Database: Gene Ontology annotations
Description: The chemical reactions and pathways resulting in the formation of hydrogen sulfide, H2S.
Identifier: GO:0070814
Synonyms: hydrogen sulfide anabolism; hydrogen sulfide biosynthesis; hydrogen sulfide formation; hydrogen sulfide synthesis; hydrogen sulphide biosynthesis; hydrogen sulphide biosynthetic process
Parent terms: is a sulfur compound biosynthetic process; is a hydrogen sulfide metabolic process
Aspect: biological process
Evidence codes: IMP mutant phenotype

Genes annotated directly (1):
- atf-4 (Transcription factor atf-4 homolog): involved in, IMP PMID:35181679
